# protein lipidation (GO:0006497)

Organism: Homo sapiens
Source: miEAA, GO Annotations indirect mature

microRNAs (305):
hsa-let-7a-5p hsa-let-7b-5p hsa-let-7c-5p hsa-let-7d-5p hsa-let-7e-5p hsa-let-7f-5p hsa-let-7g-5p hsa-let-7i-5p hsa-miR-101-3p hsa-miR-103a-3p hsa-miR-103b hsa-miR-106a-3p hsa-miR-106a-5p hsa-miR-106b-5p hsa-miR-107 hsa-miR-1184 hsa-miR-1205 hsa-miR-1226-3p hsa-miR-1227-3p hsa-miR-1237-5p hsa-miR-124-3p hsa-miR-1245a hsa-miR-1247-3p hsa-miR-1252-3p hsa-miR-1266-5p
hsa-miR-1273h-3p hsa-miR-128-3p hsa-miR-1285-3p hsa-miR-129-5p hsa-miR-130b-5p hsa-miR-139-3p hsa-miR-142-3p hsa-miR-1468-3p hsa-miR-1470 hsa-miR-147a hsa-miR-149-3p hsa-miR-149-5p hsa-miR-154-5p hsa-miR-15a-5p hsa-miR-15b-5p hsa-miR-16-5p hsa-miR-17-3p hsa-miR-17-5p hsa-miR-181a-5p hsa-miR-1827 hsa-miR-188-3p hsa-miR-1910-3p hsa-miR-1914-3p hsa-miR-192-5p hsa-miR-195-5p
hsa-miR-196a-3p hsa-miR-196a-5p hsa-miR-19a-3p hsa-miR-19b-3p hsa-miR-200b-3p hsa-miR-200b-5p hsa-miR-20a-5p hsa-miR-20b-5p hsa-miR-210-3p hsa-miR-2113 hsa-miR-215-5p hsa-miR-216a-3p hsa-miR-216b-3p hsa-miR-219a-2-3p hsa-miR-219b-3p hsa-miR-223-5p hsa-miR-224-3p hsa-miR-2355-3p hsa-miR-23b-3p hsa-miR-24-3p hsa-miR-2467-3p hsa-miR-27a-3p hsa-miR-27b-3p hsa-miR-299-5p hsa-miR-29b-2-5p
hsa-miR-30b-5p hsa-miR-30d-5p hsa-miR-30e-5p hsa-miR-3120-3p hsa-miR-3127-5p hsa-miR-3136-3p hsa-miR-3148 hsa-miR-3158-5p hsa-miR-3175 hsa-miR-3184-5p hsa-miR-3187-5p hsa-miR-3198 hsa-miR-320c hsa-miR-323a-3p hsa-miR-324-5p hsa-miR-328-3p hsa-miR-329-3p hsa-miR-335-3p hsa-miR-335-5p hsa-miR-342-3p hsa-miR-34a-5p hsa-miR-3609 hsa-miR-3611 hsa-miR-362-3p hsa-miR-3646
hsa-miR-3650 hsa-miR-3661 hsa-miR-3678-3p hsa-miR-3680-5p hsa-miR-3681-3p hsa-miR-375-3p hsa-miR-376a-3p hsa-miR-376b-3p hsa-miR-377-5p hsa-miR-382-5p hsa-miR-383-5p hsa-miR-3908 hsa-miR-3909 hsa-miR-3918 hsa-miR-3919 hsa-miR-3922-5p hsa-miR-3927-3p hsa-miR-3941 hsa-miR-3942-5p hsa-miR-3978 hsa-miR-423-5p hsa-miR-424-5p hsa-miR-4283 hsa-miR-4284 hsa-miR-4309
hsa-miR-433-3p hsa-miR-4446-5p hsa-miR-4451 hsa-miR-4455 hsa-miR-4458 hsa-miR-4482-3p hsa-miR-4488 hsa-miR-4500 hsa-miR-4518 hsa-miR-451b hsa-miR-4524a-5p hsa-miR-4524b-5p hsa-miR-4535 hsa-miR-455-3p hsa-miR-4635 hsa-miR-4639-3p hsa-miR-4640-3p hsa-miR-4640-5p hsa-miR-4643 hsa-miR-466 hsa-miR-4667-3p hsa-miR-4676-5p hsa-miR-4677-3p hsa-miR-4679 hsa-miR-4684-3p
hsa-miR-4685-5p hsa-miR-4687-5p hsa-miR-4697-5p hsa-miR-4699-5p hsa-miR-4703-5p hsa-miR-4708-3p hsa-miR-4709-3p hsa-miR-4726-5p hsa-miR-4728-5p hsa-miR-4733-3p hsa-miR-4753-3p hsa-miR-4753-5p hsa-miR-4755-5p hsa-miR-4756-3p hsa-miR-4761-3p hsa-miR-4772-5p hsa-miR-4786-3p hsa-miR-4789-3p hsa-miR-4796-3p hsa-miR-4797-3p hsa-miR-4797-5p hsa-miR-4800-5p hsa-miR-492 hsa-miR-494-3p hsa-miR-497-5p
hsa-miR-5006-3p hsa-miR-5010-3p hsa-miR-503-5p hsa-miR-505-5p hsa-miR-5087 hsa-miR-510-5p hsa-miR-511-3p hsa-miR-513a-5p hsa-miR-5189-5p hsa-miR-5194 hsa-miR-519d-3p hsa-miR-520d-5p hsa-miR-524-5p hsa-miR-526b-3p hsa-miR-545-5p hsa-miR-548ac hsa-miR-548ae-3p hsa-miR-548ah-3p hsa-miR-548ah-5p hsa-miR-548aj-3p hsa-miR-548aj-5p hsa-miR-548am-3p hsa-miR-548ao-3p hsa-miR-548aq-3p hsa-miR-548aw
hsa-miR-548az-5p hsa-miR-548bb-3p hsa-miR-548d-3p hsa-miR-548f-5p hsa-miR-548g-5p hsa-miR-548h-3p hsa-miR-548j-3p hsa-miR-548t-5p hsa-miR-548x-3p hsa-miR-548x-5p hsa-miR-548z hsa-miR-550b-2-5p hsa-miR-5579-5p hsa-miR-5583-3p hsa-miR-5591-3p hsa-miR-5683 hsa-miR-5697 hsa-miR-574-5p hsa-miR-575 hsa-miR-576-3p hsa-miR-582-5p hsa-miR-586 hsa-miR-595 hsa-miR-600 hsa-miR-603
hsa-miR-6086 hsa-miR-612 hsa-miR-6124 hsa-miR-6134 hsa-miR-615-3p hsa-miR-631 hsa-miR-633 hsa-miR-637 hsa-miR-642a-5p hsa-miR-646 hsa-miR-648 hsa-miR-6501-3p hsa-miR-6504-3p hsa-miR-6507-3p hsa-miR-6511a-5p hsa-miR-6512-3p hsa-miR-653-5p hsa-miR-659-3p hsa-miR-659-5p hsa-miR-660-5p hsa-miR-661 hsa-miR-6720-5p hsa-miR-6734-5p hsa-miR-6738-5p hsa-miR-6749-3p
hsa-miR-6753-5p hsa-miR-6773-3p hsa-miR-6780a-3p hsa-miR-6783-5p hsa-miR-6785-5p hsa-miR-6794-3p hsa-miR-6799-5p hsa-miR-6802-3p hsa-miR-6807-5p hsa-miR-6817-3p hsa-miR-6818-5p hsa-miR-6825-5p hsa-miR-6826-5p hsa-miR-6831-5p hsa-miR-6837-5p hsa-miR-6838-5p hsa-miR-6846-5p hsa-miR-6848-5p hsa-miR-6849-3p hsa-miR-6852-3p hsa-miR-6852-5p hsa-miR-6860 hsa-miR-6861-3p hsa-miR-6867-5p hsa-miR-6873-3p
hsa-miR-6879-3p hsa-miR-6883-5p hsa-miR-6895-5p hsa-miR-7-5p hsa-miR-7110-3p hsa-miR-7155-3p hsa-miR-7159-3p hsa-miR-744-3p hsa-miR-744-5p hsa-miR-766-3p hsa-miR-7843-3p hsa-miR-7850-5p hsa-miR-7851-3p hsa-miR-7854-3p hsa-miR-802 hsa-miR-8057 hsa-miR-8062 hsa-miR-8066 hsa-miR-8068 hsa-miR-8070 hsa-miR-8071 hsa-miR-8079 hsa-miR-8485 hsa-miR-885-5p hsa-miR-9-5p
hsa-miR-92a-3p hsa-miR-93-5p hsa-miR-939-3p hsa-miR-96-5p hsa-miR-98-5p
